# Smooth muscle cell, Myocardium

Organism: Mus musculus
Source: CellMarker 2.0
Tissue: Myocardium
Condition: normal

Marker genes (3):
- Pecam1 (platelet/endothelial cell adhesion molecule 1): experiment (PMID 35325071)
- Nfkb: experiment (PMID 35325071)
- Pou5f1 (POU domain, class 5, transcription factor 1): reported as Oct4; experiment (PMID 35325071)

Cell Ontology: CL:0000192
Papers: Endothelial OCT4 is atheroprotective by preventing metabolic and phenotypic dysfunction. Cardiovascular research 2022 (PMID 35325071)
